Disease: immunodeficiency 120
Species: Danio rerio
Database: Alliance of Genome Resources disease annotations
Description: A combined T cell and B cell immunodeficiency that is characterized by the onset of recurrent upper and lower respiratory tract infections in early childhood and that has material basis in homozygous or compound heterozygous mutation in the POLD1 gene on chromosome 19q13.
Identifier: DOID:0061086
Parent terms: is a autosomal recessive disease; is a combined T cell and B cell immunodeficiency
Evidence codes: IEA electronic annotation

Associated genes (1):
- pold1 (polymerase (DNA directed), delta 1, catalytic subunit): implicated via orthology, IEA based on POLD1 (Hsa)
